Stat5b (signal transducer and activator of transcription 5B) (part 1 of 2)
Mus musculus, UniBind robust binding sites

Method: ChIP-seq peaks with a well-placed motif match, within 1000 bases of a transcription start site; from most of the collection's experiments

Genes with a site, most supported first (5957):
Arid5a Gm31812 Socs2 5730420D15Rik Ikzf4 Gm26876 Zfp652 Psmd3 ENSMUSG00000085955 Ifi35 Socs3 Nup153 Zfp595 Irf9 Tars1 Bcl6 Gm37419 Lpp Poli Cndp2 Them4 Gbp7 Pilrb1 ENSMUSG00000106478 Ppm1k
2310001H17Rik Tfpt Prpf31 Irf2 Gm16675 Cish Gm17040 Mrpl30 Mitd1 Nek7 Rnasel C230024C17Rik Txnrd1 Adck1 Gm5655 ENSMUSG00000085603 Ripk1 Serpinb6a Zfp458 Zfp456 Gm28041 Zfp58 Clptm1l ENSMUSG00000113631 Rrn3
Mzt2 Gm15651 Ifnar2 Cuta Crem Gm27042 ENSMUSG00000108210 Commd7 Rcan3 Gm16008 Ddx51 Noc4l Orai1 ENSMUSG00000106555 Gpr146 Zfp398 Hnrnpf Gm43863 Zfp36 Il18bp Nsd3 Lsm4 ENSMUSG00000118643 Gm31718 Kbtbd3
Aasdhppt Gtf2a2 Plscr1 Cmc1 Gm17399 Il18rap Clk1 Gm37760 ENSMUSG00000103348 Kdsr Mettl13 2310011J03Rik Ccdc59 Mettl25 Pan2 Osm Garin3 Or2v1 Ifi47 Trpv2 Snf8 ENSMUSG00000085586 ENSMUSG00000093004 Klhl28 Togaram1
Arf6 ENSMUSG00000052673 Prkch Fntb Churc1 Rbm25 ENSMUSG00000086689 Susd3 Zfp455 Zfp429 ENSMUSG00000044081 Zfp65 Erbin Dph3 Oxnad1 D16Ertd472e Mir155hg Crebrf Treml2 Osbpl1a Taf4b Rbm27 Gm4013 Oacyl Ptpn2
Klf9 Stambpl1 Wipf1 Traf6 Rasgrp1 Samhd1 Zbp1 Mbnl1 Ift80 Smc4 Wdr77 Atp5pb Gm42890 Gbp5 Gm11822 D630039A03Rik Rraga Elovl1 Fgl2 Tbc1d14 Snrnp35 Abhd11 Pilrb2 Gm43495 Foxp1
Etv6 Emp1 H4c16 Gm43969 Nop53 ENSMUSG00000093249 Dhx34 Gm16174 Dbp Trim30c Golga7 Gm45412 Katnb1 Irf8 Il10ra Ubp1 Cmtm6 Rlim Il18r1 Tuba4a Gm37954 4930523C07Rik ENSMUSG00000104111 Gm48614 ENSMUSG00000097742
Arid5b Icosl Gm29684 Gm12195 Tnip1 Gm2a Specc1 Rffl ENSMUSG00000085434 Dnmt3a Id2 ENSMUSG00000113669 ENSMUSG00000112545 ENSMUSG00000113249 Cast Psmc6 Tpt1 Gm4285 Spef2 Pros1 Ergic1 Rab5a Khsrp Rhoq Epb41l4aos
Gm23639 Gm28935 Pcgf5 Surf6 Gm28042 ENSMUSG00000087458 Jmjd7 Slc52a3 Bcl2l1 ENSMUSG00000093063 Atp11b Arln 4933405D12Rik Czib Nsun4 Nfyc Thrap3 Gm25323 Gm23845 Gm25982 Gm37090 Gm33370 Gm33100 Gm43855 Pheta1
ENSMUSG00000104719 Cnot4 Trbv1 Gm38276 Il12rb2 Ccnd2 Klc3 Gm45713 Flt3l Polg ENSMUSG00000108599 Fhip1b Gm45885 Tial1 Gm32816 Ikzf5 Mcf2l Slc25a42 Gm45778 Rnaseh2a Dok4 Zfp26 Icam1 Vwa5a Jaml
Arih1 Pccb Dcaf1 Ddx3x Tpp2 Nop58 Mettl21a Gm28982 Ikzf2 Atg16l1 Ubxn4 Cfap126 Kmo Gm32250 Rwdd1 Gm49339 Lilrb4b Lilrb4a Spatc1l 4930483K19Rik ENSMUSG00000090230 Arl1 Gm4925 ENSMUSG00000112417 Ccm2
Lcp2 Spdl1 Gm12185 Mgat1 Jade2 Mir7671 Akap10 Gm10428 Nek8 Tlcd1 Bltp2 Tefm Crppa ENSMUSG00000091007 Tshr Cep128 Serpina3g Sugct C230035I16Rik Cmah ENSMUSG00000084788 4833439L19Rik Rsl1 Gm17039 Gm28044
Zfp953 Atg10 Poc5 ENSMUSG00000114656 Gm49364 Gm49256 Tgm1 Dok2 Gpr180 Mbnl2 Eny2 Nudcd1 Tmem71 Plec Gm36738 Maff Apobec3 Rbx1 Larp4 ENSMUSG00000100084 Ubxn7 Parp14 9530082P21Rik Pglyrp2 Clpp
Gm49970 Isoc1 Slc14a1 Ndufv1 Mrpl11 Ints5 Fas Tnks2 Rrp12 Gm17490 Gm37169 Ggta1 Orc4 Mbd5 Nr4a2 Cstf3 Itpka Gpcpd1 Tpx2 Plagl2 Zfp639 Ankrd50 Setd7 5031434O11Rik ENSMUSG00000103905
Muc1 Gm8969 Gm5544 Wars2 Gm12709 ENSMUSG00000081647 Prdm2 Camta1 Espn Abcb1b Gm5106 Psmc2 Dnajc2 Gm40304 Nfxl1 Aff1 4933404O12Rik Ahcyl2 ENSMUSG00000044867 Gimap5 Ninj2 Gm5112 Lpar5 Tulp3 Gm26770
Hspbp1 Gsk3a Fbxo17 Zbtb32 AI987944 Gm17102 Zfp719 Asb7 Lins1 Nars2 C230038L03Rik Ppme1 C2cd3 Mrpl48 Rab6a Nupr1 Zfp696 Acadsb Sigirr ENSMUSG00000098322 ENSMUSG00000110289 Mir27a Mir24-2 Mir23a Gm26532
Mir3074-2 G430095P16Rik Ciao2b Cog8 Nip7 Ddx19b Zfp1 Zdhhc7 A130014A01Rik Gm30373 H2ax ENSMUSG00000105072 Gm48853 Rexo2 ENSMUSG00000065037 C920006O11Rik Csrnp1 Eloc D030040B21Rik Dst Slc39a10 Gm20257 Casp8 Zfp142 Bcs1l
Ttll4 Gm28100 Ctse Camsap2 Atf6 ENSMUSG00000053925 Slamf1 Igsf8 Ifi213 ENSMUSG00000097416 Traf5 Gm26879 Fbxo30 ENSMUSG00000097007 Snx3 Gm31763 Atp5f1d Ascl4 Bltp3b Slc26a10 Stat2 ENSMUSG00000083017 Il4 Rapgef6 Iba57
Zkscan6 Pik3r5 Wsb1 Suz12 ENSMUSG00000081342 Nme1 Nme1-nme2 Pnpo Fbxl20 Cnp Polg2 Exoc7 Smc6 Gen1 Mis18bp1 Timm9 2700049A03Rik Max Psen1 Serpina3f Gpr132 Ggps1 Arid4b Gm11290 Gm33958
Sema4d Ctla2a Gm49391 F630042J09Rik Zfp87 Gm26965 Slf1 2210408I21Rik Gcnt4 Ankrd55 Pbrm1 Chd8 Gm43766 Ngdn Pinx1 Slc25a30 Epsti1 Gm49199 ENSMUSG00000102112 Gpr18 Card6 Cct5 Atpsckmt Spag1 Utp23
Gm37042 8430426J06Rik Prickle1 Hdac7 Prr13 Hoxc5 ENSMUSG00000084304 Rmi2 C730014E05Rik Lrch3 Parp9 Dtx3l Kpna1 ENSMUSG00000086324 Plcxd2 1700022E09Rik Atp5po ENSMUSG00000087190 1600002D24Rik E4f1 Tbc1d22b Tmem217 Tmem217b Gm28052 Cyp4f13
Micos13 Gm7400 Gm34804 Sting1 Zfp608 Gm4221 Gm18087 Ppp2r5b Sf1 ENSMUSG00000079467 Sdhaf2 Cpsf7 1110059E24Rik Abhd17b Pum3 Dnmbp ENSMUSG00000117848 Slc68a1 ENSMUSG00000081619 Traf1 ENSMUSG00000082152 ENSMUSG00000081801 Rmdn3 Ubr1 Cds2
Msto1 Adar ENSMUSG00000106383 Gm42819 ENSMUSG00000104835 Slc39a8 ENSMUSG00000105797 Epb41 Wasf2 Sytl1 Hnrnpr Zfp933 Sri Gm15730 Fastk Sh3bp2 Txk Gm42602 Gm42601 Tmed5 Diablo Mir7647 Ncf1 ENSMUSG00000087647 Snd1
Zc3hc1 Lncpint Gm44141 Gm5111 Gm45021 Igkc Tmem43 Chchd4 Bhlhe40 0610040F04Rik 4930417O13Rik ENSMUSG00000107946 Cd69 Crebl2 Irag2 Ndufa3 Zfp446 Zfp94 Zfp780b Gmfg Samd4b Zfp84 Zfp568 Nfkbid Scaf1
Rps3 Snord15a Lyrm1 Nsmce1 Kctd13 Ubxn8 Hsh2d Tecr Pkn1 Hook2 Gm31518 Hsf4 Gfod2 Aars1 Gm28324 Casp4 Zfp317 1810064F22Rik Mpzl3 Gm48840 Scn2b Mir34b Mir34c Zfp609 Ca12
Sltm Cox7a2 Syncrip Sema3b Amigo3 Arih2 Shisa5 ENSMUSG00000097797 Kansl3 Gm17767 Ccdc150 Fzd7 Dock10 Gm37738 Gm28884 Gpr55 Psmd1 Pigr Il24 Dyrk3 Gm34816 ENSMUSG00000079138 Tor1aip2 Cenpl Sft2d2
Uap1 Gm37748 Or10aa1 Angel2 Stx11 Abracl Mtfr2 Gm48189 Akap7 Trmt11 Gm36750 Supv3l1 4930507D05Rik Gstt2 Agpat3 Gm47992 Sbno2 Mfsd12 Ncln Ttc41 Gm48880 Gm33377 Glipr1 Mars1 Nabp2
Pa2g4 Dgka Pym1 Gm11963 Tbrg4 ENSMUSG00000093168 Ccng1 Havcr2 Irf1 4930412M03Rik Ubb ENSMUSG00000087120 Mnt Mir22hg Psmd11 Slfn10 Ddx52 Phb1 Cbx1 Gm11574 4930417O22Rik Pecam1 Milr1 Gm11714 Gprc5c
Ubald2 Sf3b6 Pum2 Gm47713 Nampt Gm35135 Pygl Pals1 ENSMUSG00000097160 Ubr7 Gm20604 Gon7 Gm28051 ENSMUSG00000101862 Vrk1 Wars1 Wdr25 Gm48374 H4c3 Gmds ENSMUSG00000113965 Nqo2 B230219D22Rik Gm48500 Gm807
ENSMUSG00000042590 Ccno Fhit Cep15 Gm49355 Sec24c Gm16617 Hnrnpc Mrpl52 Rnf31 Psme2 ENSMUSG00000114820 Fam124a Fdft1 Gpalpp1 Nufip1 ENSMUSG00000115762 ENSMUSG00000114998 Il7r Gm10384 Pkhd1l1 Deptor Gm9920 Gm17035 Exosc4
Gm36245 Ift27 Gm49694 Csf2rb Enthd1 Smdt1 Naga 4833422M21Rik Scaf11 Prkag1 Gm16537 Cox14 Soat2 Hmox2 Socs1 Nrros Zfp148 1700007L15Rik Eaf2 Golgb1 Gm49599 ENSMUSG00000087066 Cd47 Il10rb Son
Runx1 ENSMUSG00000023795 Mlst8 Spsb3 Nubp2 Pde9a ENSMUSG00000118157 Gtf2h4 Gm25008 Tbc1d5 Satb1 Fem1a Gpr108 Eif2ak2 Cdkl4 Wac ENSMUSG00000117505 Iws1 Nrep Gm10549 Fam13b Tnfaip8 Gm50237 Fbxo38 Spink10
4931439C15Rik Cd226 Gm2141 Map4k2 Tmem179b ENSMUSG00000099757 Papss2 Frat2 Poll Dpcd Pprc1 Nfkb2 Rpp38 Fut7 Rexo4 Rxra Ralgds Gm13546 Gpr155 ENSMUSG00000087176 Ift70a2 Cd82 Gm10804 Nusap1 Oip5
Trim69 Ap4e1 Id1 Bpifb4 Raly Dhx35 Snai1 Mims2 Ca13 Slc7a11 Map9 Gatb ENSMUSG00000085527 Prcc Dpm3 Psmd4 Slc22a15 Rsbn1 Gclm Ube2d3 4930539J05Rik ENSMUSG00000088790 Nbn Gne Zcchc7
Nipsnap3b C630043F03Rik Dmac1 Mysm1 ENSMUSG00000086251 Kti12 ENSMUSG00000086683 Mfsd2a ENSMUSG00000086443 Macf1 Snora16a ENSMUSG00000105911 Sesn2 Lypla2 Mul1 Ski Gm43610 Acox3 Stx18 5830416I19Rik C030018K13Rik Cwh43 Utp3 ENSMUSG00000105826 Srrd
Hps4 Ddx54 Rita1 Aldh2 Gm42879 Kntc1 Rsrc2 Mphosph9 Mtrfr Sbno1 ENSMUSG00000099144 Plod3 Znhit1 Lnx2 Polr1d ENSMUSG00000106674 Ing3 2210408F21Rik Zc3hav1 Trbd1 Skap2 Gm44077 Tet3 Abtb1 Gm15612
ENSMUSG00000042087 Phc1 Grcc10 Rnu7 Cops7a Klre1 Klrc3 Klrc2 Gm44182 Mgst1 Caprin2 Ppp1r12c Mzf1 Prkd2 Zfp180 Catsperg1 Lsr Fam187b Fxyd5 Mir7050 Klk8 2310002F09Rik Pih1d1 Aldh16a1 Tubgcp5
Klf13 Gm44734 Gm44815 Fes Gm44851 ENSMUSG00000055446 Anapc15 Rhog Wee1 Arl6ip1 Uqcrc2 Gm45112 Inpp5f Wdr11 Ptpre Inpp5a ENSMUSG00000110355 Gm45560 Plpbp ENSMUSG00000091154 Gm45542 Bst2 Rab8a Gm16091 Nlrc5
ENSMUSG00000097194 ENSMUSG00000054069 4933408N05Rik Snai3 Tcf25 Gm45805 Gm38292 Dcps Gm16096 Mpzl2 Poglut3 Hmg20a Peak1 Man2c1 Man2c1os Ubl7 Gm47430 Mei4 Tent5a Plscr2 Myd88 Gorasp1 Ttc21a Gm34425 Gm47095
Ebp Akap17b Tab3 Gm24622 Kdm5c Gpm6b Tcf24 ENSMUSG00000104025 Ly96 Uggt1 Zap70 Cnot11 Plcl1 Cflar ENSMUSG00000102549 Mrpl44 Sh3bp4 Septin2 Hdlbp Sept2 St8sia4 Zranb3 R3hdm1 Gm25384 Gm29597
Ipo9 Gm26979 Ptprc Gm29188 Swt1 Trmt1l F5 Gm16548 ENSMUSG00000102363 Fcrlb Sde2 Nvl Cnih4 Lbr Trp53bp2 ENSMUSG00000073482 Spata17 Gpatch2 Gm37095 D730003I15Rik Cr1l Phactr2 ENSMUSG00000110938 Hddc2 Zup1
Calhm6 Cdk19 Ccdc162 Dnajb12 Ppa1 Ctnna3 Gm32255 Ube2g2 Rps15 Gm15124 Gm15123 Rexo1 Gadd45b Slc41a2 Washc4 ENSMUSG00000112326 Gm48427 Gm33782 ENSMUSG00000112082 Gm34983 Gm48851 Krr1 Tspan8 Ppm1h Tspan31
A730063M14Rik Gls2 Rps26 Rnf185 8430429K09Rik Ddx56 Gm24000 Gm11998 C1d Slc1a4 Aftph Pank3 Ublcp1 Tgtp1 Tgtp2 Cdc42se2 Mrpl22 Irgm2 Igtp Flcn ENSMUSG00000087249 Shmt1 Dhrs7b Map2k3 Usp22
Cyb5d1 Naa38 Tnfsf13 Eif5a Gabarap Zzef1 Cyb5d2 Ncbp3 Myo1c Gm12341 ENSMUSG00000064856 Znhit3 Med13 Cltc Skap1 ENSMUSG00000075586 Snx11 B230217C12Rik Ikzf3 Nr1d1 Dnajc7 Nkiras2 Coasy Rundc1 Gm27029
Ptges3l Nbr1 Brca1 Strada Armc7 Nup85 Recql5 Sap30bp Unk Fbf1 Rnf213 Rab10os Bcap29 Ccdc71l Gm18726 Atxn7l1 Ppp2r3c Prorp Slc38a6 Rab15 Srsf5 ENSMUSG00000112880 Sipa1l1 Gm48242 Riox1
Gm26571 Ahsa1 Vipas39 ENSMUSG00000106561 Gm19951 Cpsf2 Ndufb1 Btbd7 Gm16084 Evl Wdr37 Lgals8 Psma2 Mrpl32 Mplkip Trim27 ENSMUSG00000113440 E2f3 Dusp22 Prpf4b ENSMUSG00000113170 Bloc1s5 Gm47400 Eef1e1 Gcnt2
Dek Ippk ENSMUSG00000113257 Gm28557 Zfp759 Zfp457 Zfp874a Gm38307 Zfp729b Zfp85 Erap1 Tmem167 Xrcc4 ENSMUSG00000114282 Plk2 Gm48876 Slc38a9 ENSMUSG00000114586 Gng2 Nudt13 Gm17173 Trav15-1-dv6-1 ENSMUSG00000076928 Tm9sf1 Gm49747
Gmpr2 Nedd8 Tinf2 Gm49067 Gzmb Rcbtb1 Cab39l Setdb2 ENSMUSG00000102151 Wdfy2 Mir8098 Elp3 Lcp1 Ubac2 Zfp622 Gm8705 Trps1 Mir1907 Tyw2 Gfus Rac2 Mir7213 Plxnb2 Ncaph2 Lmf2
Ddn Tuba1c Cela1 Pcbp2 Pmm2 Tmem186 Litaf Mcm4 Lztr1 Map3k13 1300002E11Rik Eif4a2 Ccdc50 Lsg1 Tnk2 Hcls1 ENSMUSG00000062284 Abhd10 Hspa13 Ifngr2 Tmem242 Tagap Riok2 Gm53028 Igfals
Chtf18 Rpusd1 ENSMUSG00000087693 Hsf2bp Cyp4f41-ps Zfp472 Dxo Whr1 C2 Lta Mir6974 Cd2ap Slc25a27 Cyp39a1 4930542M03Rik Tnfsf14 Ralbp1 ENSMUSG00000117335 Arhgap28 E330032C10Rik Gm31645 Gm23125 Thumpd2 Eml4 Epcam
Ppp1r21 ENSMUSG00000063087 Rab18 Stard4 Gm41693 Tmco6 Taf7 Pcdhgb5 Lars1 Cep120 Camk2a Tcf4 Timm21 Fbxo15 Tmx3 Sf3b2 Gm50203 Ccdc85b Rnaseh2c Syvn1 Vps51 Mark2 Polr2g Tmem138 Cyb561a3
Ms4a4b Tjp2 Jak2 Pdcd1lg2 Slc35g1 R3hcc1l Hps1 Gm16244 Hif1an Fbxw4 Taf5 4833407H14Rik Atrnl1 Csf2ra Prpf18 Nudt5 Cdc123 Usp6nl Arl5b Nsun6 Gm38257 Acbd5 Uap1l1 Hspa5 Morn5
Ndufa8 Nmi Wdsub1 Rbms1 Hat1 Scrn3 Cirsr Haglr Ift70b Harbi1 Atg13 Gm13905 Lmo2 Srp14 Ccdc32 Knl1 Mapkbp1 AV039307 Ttbk2 ENSMUSG00000103957 Zfp661 Anapc1 Polr1b ENSMUSG00000103532 ENSMUSG00000077004
Trib3 Gm14164 Pxmp4 Pigu Mir695 ENSMUSG00000087323 Aar2 Manbal Ppp1r16b Zbtb10 Snx16 Mynn Mccc1 Mccc1os Afg2a Nudt6 ENSMUSG00000105359 Fundc2b Ubqln4 Lamtor2 Gm55835 Pip5k1a Vps45 H4c14 Gm38227
ENSMUSG00000087610 Mab21l3 Tafa3 Lrif1 Prok1 S1pr1 Gm9889 Gm9408 Gbp2 Fam110b ENSMUSG00000084215 Bach2 Rragd Ndufb6 Aptx 1700055D18Rik Erp44 Invs Zfp189 Mrpl50 1700042G15Rik Hsdl2 Tle1 ENSMUSG00000054351 Nrdc
Pdzk1ip1 Prdx1 Ccdc163 Mmachc Rragc Gm12905 Bsdc1 Hdac1 Snhg12 Snora44 ENSMUSG00000064949 ENSMUSG00000080615 Ptafr Fam76a Zfp46 Tmem82 Gm13209 Tnfrsf9 Sdf4 B3galt6 Gm26608 Gm43660 Nelfa Clnk Gm43456
Gm16014 Gm42983 Tlr6 Lias Rpl9 Ugdh Srd5a3 Polr2b Noa1 Stap1 G3bp2 Hsd17b11 Nudt9 Gm43545 2210016L21Rik Oas1c Oas1b Fam216a Gpn3 Arpc3 Il31 Kmt5a Ift22 ENSMUSG00000107271 Gm20488
ENSMUSG00000097321 Bet1 Mdfic Tes Atp6v1f Chchd3 Tmem140 Nup205 Stmp1 Tbxas1 Trbv12-1 Gimap4 Gimap3 Rpia Gm44174 Usp39 Mrpl53 ENSMUSG00000087578 1600020E01Rik Gfpt1 Setmar Setd5 H1f8 Ccdc77 Parp11
Olr1 Gm43982 Ddx47 Wbp11 BC049715 Ergic2 4732416N19Rik Gm15873 Isoc2b Fbxo46 Rtn2 Ercc1 Zfp235 Zfp108 Lipe Ltbp4 Plekhg2 Zfp383 Zfp260 Nkg7 ENSMUSG00000108783 Ctu1 Akt1s1 Mir707 Ftl1
ENSMUSG00000076036 ENSMUSG00000110350 Plekha4 Ppp1r15a Nipa2 ENSMUSG00000087178 Lrrc28 Gm45206 Hdgfl3 Ctsc Gm45223 Alg8 Kctd14 Pold3 ENSMUSG00000110301 Lrrc51 Or51a10 Tufm Zfp668 Zfp646 Fam53b Or13a19 Tspan4 Tssc4 Pnpla6
Gm45555 ENSMUSG00000087981 Eif4ebp1 Gm29243 Snx25 Gm15634 Stox2 Rwdd4a Trappc11 Gm32568 Psd3 Mpv17l2 Zfp617 Usp38 Il15 Nod2 Rpgrip1l Fto Cbfb Tmem208 Fbxl9 Tsnaxip1 Ranbp10 Nutf2 ENSMUSG00000110586
Psmb10 Ap1g1 Cmtr2 Mlkl Kars1 Terf2ip Gm15655 Sesn3 Gm47321 Gm47319 Izumo1r Shfl Gm38346 ENSMUSG00000099025 Rpusd4 Sir2l1 Gm25630 4930546K05Rik Nlrx1 Gm47596 Zc3h12c ENSMUSG00000097111 Neil1 Parp16 Clpx
Gm15563 Usp3 Ccnb2 Aqp9 Lrrc1 ENSMUSG00000099094 Phip Ibtk ENSMUSG00000103715 ENSMUSG00000111258 Aste1 Nek11 Rad54l2 Hyal2 Rbm5 Mon1a Qars1 Ltf Tmem42 Gm9856 Gm49323 Ftsj1 Atp6ap2 Tasl Igbp1
Taf9b Ribc1 Smc1a Rps6ka3 Sgk3 Slco5a1 Gm38049 ENSMUSG00000102202 Actr1b Vwa3b Inpp4a Rnf149 1700066B17Rik Gm37347 Gm17970 Slc9a4 Gm35801 Mettl21c Ercc5 Gulp1 Gm37535 Stat4 Hibch Asnsd1 Gm28551
Asdurf Flacc1 Nrp2 Eef1b2 Ndufs1 ENSMUSG00000086836 Creb1 Bard1 Rpl37a ENSMUSG00000099877 Gpbar1 Aamp Pnkd Tmbim1 Gm37931 Slc11a1 Ankzf1 Atg9a Stk11ip Mff ENSMUSG00000097564 Sp140 A630001G21Rik Dgkd Gm19582
Glrp1 Ackr3 Tnfrsf11a Phlpp1 Gm20753 Bcl2 Serpinb7 Gm27184 Tmem185b Pfkfb2 AA986860 Gm25549 ENSMUSG00000089256 Rab29 Nuak2 ENSMUSG00000096712 Ptprv Shisa4 Tmem9 Gm37045 Pla2g4a Ivns1abp Smg7 Rgsl1 Stx6
Cep350 ENSMUSG00000102833 Tor1aip1 Tor3a ENSMUSG00000102961 Sec16b Dars2 ENSMUSG00000089353 Gm37638 Dnm3 Vamp4 Prrc2c Gorab Nme7 Blzf1 Tada1 ENSMUSG00000103400 Pogk Uhmk1 4930500M09Rik Dusp12 Gm26620 Dedd Cd244a Cd48
ENSMUSG00000103083 Gm37010 Cd84 Gm7804 4933439K11Rik Slamf8 Ifi204 Or6n1 Gm37106 Gm26801 Desi2 Gm37033 Gm37542 Tlr5 Hhipl2 ENSMUSG00000104022 Rpl21-ps1 Gm37800 Mtarc2 Iars2 Gm37785 Gm2061 Atf3 A130010J15Rik Hsd11b1
A330023F24Rik Gm16897 Rmnd1 Dcph1 ENSMUSG00000111165 Sash1 4930598N05Rik Gm31904 Adat2 Pex3 Gm37299 ENSMUSG00000019865 Vta1 Ccdc28a ENSMUSG00000096977 ENSMUSG00000110958 Bclaf1 ENSMUSG00000069713 Pde7b Gm33619 ENSMUSG00000097107 Gm23839 ENSMUSG00000097086 Tbpl1 LOC139637970
Enpp1 Echdc1 ENSMUSG00000110830 Ncoa7 Frk Fyn Rev3l ENSMUSG00000065870 Snord3a ENSMUSG00000038491 ENSMUSG00000111131 Gm48065 Gm47389 Pkib Anapc16 Ascc1 Psap Prf1 Ccar1 Gm49454 Egr2 Cabcoco1 Gm48148 Mif Itgb2
ENSMUSG00000112842 ENSMUSG00000111897 Arhgap45 Efna2 Dazap1 Sf3a2 Plekhj1 Timm13 Lmnb2 Eef2 Matk Apba3 Mrpl54 Cactin Hmg20b Sirt6 Tdg Gm38560 ENSMUSG00000090200 Cry1 Prdm4 Rtcb Hsp90b1 ENSMUSG00000092686 Gm30073
Spic Gm47591 Ikbip Apaf1 Mrpl42 Gm33543 Galnt4 Gm48768 Tmtc2 Gm15663 Ptprr Nup107 ENSMUSG00000112458 Ifng Gm49751 Gm4065 Dyrk2 Gm48435 Rassf3 Gm50454 Tbk1 Xpot Sros1 Mettl1 Gm23664
B4galnt1 Dtx3 F420014N23Rik R3hdm2 Shmt2 Stat6 Zbtb39 Il23a Mir6915 Esyt1 Gm29585 Rpl41 Gm9182 Rab5b Cd63 Lif Zmat5 Uqcr10 Sec61g Gm12026 Gm12053 ENSMUSG00000085665 Xpo1 Vrk2 ENSMUSG00000068314
Ccdc88a Rps27a Clhc1 Bod1 Gm12107 Ttc1 Gm12159 Timd2 Cnot6 Rufy1 Ube2b Gm12204 Uqcrq Slc22a5 Gm12223 Fnip1 Fat2 G3bp1 Top3a Smcr8 Tmem11 Ncor1 Elac2 Snord118 Cd68
Eif4a1 Polr2a Rpain Nup88 Nlrp1b Nlrp1c-ps Gm23226 Scarf1 Vps53 ENSMUSG00000024205 Coro6 Nufip2 Phf12 Fam222b Aldoc ENSMUSG00000085941 Ccl2 Ccl12 Slfn8 Slfn2 Pex12 Ap2b1 Ccl6 Ccl3 Wfdc17
Heatr6 Vmp1 Ptrh2 Dhx40 Spag9 Gm11534 Hoxb4 Stard3 1700003D09Rik Smarce1 Klhl11 Rab5c Stat3 Coa3 Cntd1 G6pc3 Asb16 Itga2b Plekhm1 ENSMUSG00000106014 Kansl1 Efcab3 Taco1 ENSMUSG00000085255 Smarcd2
Arsg Slc16a6 ENSMUSG00000086733 Gm11683 4732490B19Rik Mtnap1 Vcf1 Cpsf4l Cd300a Nherf1 ENSMUSG00000089544 Gm25364 Mif4gd Grb2 Wbp2 Sphk1 Snhg16 Snord1c Tnrc6c Tmc6 Tmc8 Lgals3bp Cant1 C1qtnf1 Bahcc1
P4hb Sirt7 Mir6936 Dus1l Sectm1a Cybc1 Dnajc27 Lpin1 Atp6v1c2 Odc1 Gm22748 Cpsf3 ENSMUSG00000062352 Gm4419 Rrm2 ENSMUSG00000113587 Rps7 Slc26a4 Pik3cg Ahr Gm48236 9130015A21Rik Hectd1 Gpr33 1700031P21Rik
ENSMUSG00000112911 Fbxo33 F730035M05Rik Tmx1 Jkamp L3hypdh Wdr89 9230116L04Rik Dpf3 Numb Ptgr2 Fam161b Coq6 Abcd4 Acyp1 Batf Vash1 Trip11 ENSMUSG00000093579 Rin3 Gm28577 Serpina3h Serpina3i Papola Exoc3l4
ENSMUSG00000097081 Atp5mj Akt1 Gm47474 Gm35413 Idi1 Gm48574 Actn2 B3galnt2 Gm48829 Trgj1 Trgj4 Gpr141b Aoah Mir1896 H2ac15 H2bc15 ENSMUSG00000105580 Zfp322a Gm11338 Serpinb1a ENSMUSG00000088573 Fam50b 1700011B04Rik Gm47711
ENSMUSG00000100022 Gm47754 Pak1ip1 A730081D07Rik ENSMUSG00000085759 Phactr1 ENSMUSG00000112983 Gm34084 Gm34466 Rnf144b Cenpp Nol8 Syk ENSMUSG00000113737 Higd2a Nop16 ENSMUSG00000110477 Gm47918 Naa35 Isca1 ENSMUSG00000089875 Ptdss1 Mterf3 Zfp712 ENSMUSG00000114516
Zfp874b Zfp748 9430065F17Rik Zfp729a ENSMUSG00000114923 Zfp738 Zfp493 Krabd5 4930525G20Rik Tent4a Pdcd6 Ell2 Gm48639 ENSMUSG00000114554 Lysmd3 Cox7c Zfyve16 Gm32351 Fam169a Gm5086 Ankra2 Utp15 ENSMUSG00000062461 Gm37830 Trappc13
Trim23 Shld3 Ppwd1 Cenpk Rnf180 Pde4d Mir1904 Gm15325 ENSMUSG00000086092 ENSMUSG00000114536 Gm48879 Gm47850 Mir449a Mir449b Gm41071 4833420G17Rik ENSMUSG00000091325 Rpp14 ENSMUSG00000084541 Thrb Rtraf ENSMUSG00000104183 Slmap Arhgef3 Nek4
Ankrd28 Wdfy4 Arhgap22 A630023A22Rik Ccser2 Tspan14 ENSMUSG00000115275 ENSMUSG00000086124 Wdhd1 Socs4 Gm49150 Dlgap5 Gm49004 Gm49310 Tlr11 Parp2 Rpph1 Gm49342 Pnp Rnase4 Ang Supt16 ENSMUSG00000097533 Mettl3 Dad1
Abhd4 Oxa1l Prmt5 ENSMUSG00000040840 ENSMUSG00000072492 Ap1g2 Cryl1 Xpo4 Sap18 Mir3077 Nup58 Sacs Spryd7 ENSMUSG00000098914 Adra1a Polr3d Mir320 Gm49131 Gm6986 Gtf2f2 Tdrd3 Pibf1 Dis3 Mir5130 Kctd12
ENSMUSG00000114980 Tgds Stk24 Tm9sf2 ENSMUSG00000085615 Gm54621 Selenop Rimoc1 Gm2093 Oxct1 ENSMUSG00000115116 Gm49095 Retreg1 Cox6c Grhl2 Gm16136 2310043O21Rik Gm18092 Angpt1 ENSMUSG00000097805 Emc2 Gm10373 Gm19303 Rad21 Mtbp
Mrpl13 Gm24041 Washc5 Nsmce2 Gm19510 Gm37947 Gsdmc Cyrib Gm7908 Ly6e ENSMUSG00000115332 Oplah Dgat1 Vps28 Rbfox2 Apol7c Gm22107 Txn2 Csf2rb2 Grap2 Adsl Slc25a17 Xpnpep3 St13 Snu13
Gm49539 ENSMUSG00000089680 Pim3 Ppp6r2 Cpne8 Gm49173 ENSMUSG00000092978 Lalba Ddx23 Arf3 Mcrs1 1700120C14Rik Galnt6 Krt80 Itgb7 Gpr84 Zfp385a Nckap1l Glycam1 ENSMUSG00000005983 Ift38 ENSMUSG00000103481 Ciita ENSMUSG00000087384 A930007A09Rik
Ube2v2 Prkdc Ppil2 Ube2l3 Klhl24 Parl Abcc5 Abcf3 Gm15760 Liph Igf2bp2 Gm49756 ENSMUSG00000116581 ENSMUSG00000087605 Tm4sf19 Gm49662 Pla1a Adprh Cd80 Poglut1 Tmem39a B4galt4 Rmp64 Cd96 Tomm70a
Nit2 ENSMUSG00000097876 Stx19 Gm49604 Gm49226 Bach1 ENSMUSG00000055972 Cldn8 Synj1 Ifnar1 Gm7860 Cryzl1 Setd4 Gm49953 Gm21926 Gpr31a Ccr6 Qki Prkn Pacrg ENSMUSG00000085705 Wdr27 1600012H06Rik Pdcd2 Zfp160
Zfp53 Zfp229 Zfp945 Zfp213 Prss22 Nherf2 Hagh Fahd1 Gm50085 Wdr24 Taf11 Anks1 Gm36199 ENSMUSG00000117575 Zfand3 Gm50226 Slc37a1 Gm38099 Cyp4f17 Zfp101 Zfp414 Ltb Mir6973a ENSMUSG00000092219 ENSMUSG00000090556
Cenpq Mmut Pla2g7 Cdc5l B230354K17Rik Mrpl14 Tmem63b Gm41584 Vegfa Mad2l1bp Mir6976 Pex6 Pex39 Rpl7l1 Ubr2 Treml4 Sgo1 Zfp119b Yju2 Gm16712 Ubxn6 Sema6b Uhrf1 Dennd1c Cd70
Gm49871 Washc1 Gm20703 Gm49909 Emilin2 Ndc80 Mettl4-ps1 Rasgrp3 Strn Cyp1b1 Atl2 Galm Cox7a2l Lrpprc 4833418N02Rik Msh6 Gm22542 Gm49993 Gm49992 Gm50024 Hrh4 Ino80c Reep5 Kdm3b Lrrtm2
Smim33 Cd14 Hars1 Hars2 Pcdh1 ENSMUSG00000089983 Gm23205 Gnpda1 Ndfip1 Spry4 ENSMUSG00000118257 Tcerg1 Gm4840 Srfbp1 Lmnb1 Iigp1 Dctn4 Synpo Rps14 Ndst1 Tcof1 Hmgxb3 St8sia3os ENSMUSG00000118045 Nedd4l
ENSMUSG00000118101 Gm50228 Malt1 Sec11c Pmaip1 Prelid3a Spire1 Mex3c Mbd1 Dym Adnp2 Gm50209 Atp9b Tshz1 1810055G02Rik Gm36608 ENSMUSG00000024869 Nudt8 4833408A19Rik Dpp3 Mus81 ENSMUSG00000117966 Ehd1 Gm14963 Gm50198
Otub1 Slc3a2 Gm25855 Gm25894 ENSMUSG00000108414 Ttc9c Gm50139 B3gat3 Eml3 Rom1 Fen1 Tmem258 Cd5 A430093F15Rik Slc15a3 ENSMUSG00000118027 Ms4a7 Ms4a4a Gm5511 Ms4a6d Rfk Gm3443 Mamdc2 Smarca2 Gm9895
Ifit1 Ifit1bl2 ENSMUSG00000089397 1700122C19Rik Ffar4 Tctn3 Entpd1 Arhgap19 Hoga1 Pi4k2a Btrc ENSMUSG00000114673 Cuedc2 Nt5c2 Col17a1 Gsto2 Add3 1700001K23Rik Shoc2 Bbip1 ENSMUSG00000099746 Trub1 Olah Cdnf Msantd7
Hspa14 Upf2 A230108P19Rik Gm37851 Gm37975 Mir511 ENSMUSG00000086340 Mir7655 Il1rn Ehmt1 Phpt1 Cacfd1 Cfap77 Cercam ENSMUSG00000039798 Miga2 Fnbp1 Exosc2 Ptges2 Zbtb34 ENSMUSG00000087187 Zbtb6 Gm13556 ENSMUSG00000082931 Zeb2
Zeb2os Gm13470 ENSMUSG00000086603 Tank Galnt3 Gm28638 Fastkd1 Cdca7 Atf2 Rbm45 Dnajc10 Gm13686 Calcrl Med19 Tmx2 Gm28635 Clp1 Arfgap2 Iftap Commd9 Fjx1 Mettl15 Aqr D330050G23Rik Bmf
Bub1b Gm14091 Mapda Lcmt2 Tubgcp4 Zscan29 Ckmt1 Wdr76 Mfap1a B2m ENSMUSG00000087017 Bloc1s6 Bloc1s6os Dtwd1 Fam227b Sppl2a Snrnp200 1810024B03Rik Ciao1 Tmem127 Dusp2 Gm14009 Morrbid Il1b ENSMUSG00000086637
Pdyn Slc4a11 Spef1 Rnf24 Tasp1 Kif16bos Kat14 Pet117 Rbbp9 Sec23b ENSMUSG00000092758 Scrt2 Tbc1d20 Rbck1 Cdk5rap1 Edem2 Eif6 Gm16098 Cnbd2 Scand1 Norad ENSMUSG00000074629 Ndrg3 Blcap Bpi
Adig Sgk2 Sys1 Wfdc10 Wfdc9 Wfdc3 Cd40 Zmynd8 Sulf2 Prex1 Ube2v1 Tfap2c Uckl1 Tpd52 E2f5 Ca2 Sirpd Pde7a Trim55 Gyg1 Tbl1xr1 Nceh1 Gm2979 Prkci 5430434I15Rik
ENSMUSG00000076385 ENSMUSG00000105360 Gm29230 Noct Elf2 4930577N17Rik Ndufc1 Rab33b Gm38160 Gm37170 ENSMUSG00000102510 ENSMUSG00000085174 Selenot Siah2 4930593A02Rik Gpr171 Gm37776 Gm37305 Ccnl1 Kpna4 Arl14 B3galnt1 Serpini1 Pdcd10 Golim4
Gm37256 Gm24150 Etfdh 4930579G24Rik Gask1b ENSMUSG00000102191 Gm16000 Sh2d2a Mrpl24 Gpatch4 Sema4a Gm37584 Mex3a Scamp3 Slc50a1 Pygo2 Pbxip1 Chrnb2 Atp8b2 Dennd4b Ints3 S100a3 S100a6 S100a11 Selenbp2
Selenbp1 Mir8099-1 Tnfaip8l2 Mcl1 Anp32e Bola1 ENSMUSG00000093507 Gm42743 Gm20628 H2bc18 Fcgr1 Lix1l Rnf115 Polr3c Gm43121 ENSMUSG00000084653 St7l Capza1 Rap1a I830077J02Rik Dram2 Cept1 Rbm15 Csf1 Gnai3
ENSMUSG00000088185 Gm43435 Tmem167b Taf13 Clcc1 Prmt6 Plppr4 Alg14 F3 Gm43823 Gm43568 Snora24 ENSMUSG00000104960 Gm17225 Fam241a Gm43656 Ints12 Gstcd Metap1 Eif4e Mir1956 Stpg2 Gbp3 Lmo4 Lpar3
Gng5 St6galnac3 Msh4 ENSMUSG00000085295 Sdcbp ENSMUSG00000085558 Ints8 Nkain3 ENSMUSG00000087049 Akirin2 Zfp292 Mob3b Aco1 Nol6 Gm26049 Gm26084 Ccdc107 Tln1 Creb3 Zbtb5 Trmt10b Slc25a51 Hemgn Coro2a Col15a1
ENSMUSG00000085654 Ptpn3 Rgs3 Tex48 Tnc Tlr4 Ccdc171 Gm11415 Cdkn2a Junos Fggy Itgb3bp 0610043K17Rik Mier1 Gm12746 Ndc1 Coa7 Cdkn2c Cyp4a32 Mob3c Lrrc41 Uqcrh Tmem69 ENSMUSG00000094405 Ipo13
Gm12863 Cited4 Zmpste24 Ppt1 ENSMUSG00000087307 Utp11 Sf3a3 ENSMUSG00000084526 Zc3h12a Gm12941 Zmym6 Zfp362 Eya3 Stx12 Tmem222 Mir7227 Arid1a Dhdds Sh3bgrl3 Pdik1l Pafah2 Clic4 Gm13006 Cnr2 Gale
Eloa Tcea3 C1qa ENSMUSG00000101493 Capzb Ubr4 Dnajc16 Ctrc Gm13053 ENSMUSG00000081838 Vps13d Tnfrsf1b Acot7 Gm13645 Nadk Mmp23 Tmem278 Isg15 Cyp51 Cldn12 Fam237b Steap4 ENSMUSG00000105068 Gm42686 Gm29254
Abcb8 Cdk5 Wdr86 Insig1 Dnajb6 ENSMUSG00000053121 Slc5a6 ENSMUSG00000101678 Gtf3c2 Zfp513 Gm43659 ENSMUSG00000106950 Rbks Babam2 Gm43312 Yes1 Tnip2 Add1 Mir7036b Gm42867 Otop1 Wdr1 ENSMUSG00000105519 Gm43177 Sepsecs
ENSMUSG00000106808 Rbpj Arap2 Gm43837 Tlr1 Rbm47 Atp10d Tec Scfd2 Cep135 Csn1s1 Csn2 ENSMUSG00000094386 Csn1s2a Cxcl9 ENSMUSG00000060183 Gm2673 Ccng2 ENSMUSG00000104955 Gm43147 Mir5619 Gm43302 Gbp6 Zfp644 Gm28039
Rps19-ps8 Mtf2 Gm43365 Chfr Ccdc121rt3 Grk3 ENSMUSG00000085713 Gm42913 Myo1h Tchp Oasl2 Rnf10 Gm30657 ENSMUSG00000082365 Rbm19 Oas2 Oas1a Gm42917 Tmem116 Vps29 Rad9b P2rx4 ENSMUSG00000080836 Cfap251 Zcchc8
Denr Glt1d1 Gm42979 Rabgef1 Tmem248 ENSMUSG00000106691 Mir7228 Tmem270 Gm42731 Ccl24 Srrt Mospd3 ENSMUSG00000105408 Zfp113 Micall2 Tmem184a Snx8 Eif3b Brat1 ENSMUSG00000093344 ENSMUSG00000084934 Radil Wipi2 Fscn1 Aimp2
ENSMUSG00000079109 Mir7k Hmgb1 Gm43152 Hsph1 4930500F04Rik Gm43598 Gm43597 ENSMUSG00000106734 Samd9l Vps50 Sdhaf3 Gm26774 Gpr85 Tfec Ndufa5 Asb15 ENSMUSG00000043340 Gm42547 Zfp800 Gcc1 Ube2h 1700095J07Rik Cald1 Cyren
Creb3l2 Ift56 Luc7l2 Mrps33 Ssbp1 Moxd2 Trbv5 Trbv10 Trbv13-1 Prss2 Casp2 Zyx Pdia4 Zfp862-ps Gimap7 Gm28053 Gsdme ENSMUSG00000099068 ENSMUSG00000098538 ENSMUSG00000108060 Mindy4 Herc6 Tnip3 ENSMUSG00000088832 Tacstd2
Gm25436 Igkv14-111 Eif2ak3 Immt Gm44771 Polr1a Ptcd3 Suclg1 Mrpl19 Aup1 Htra2 Tlx2 Ino80b Nagk Sfxn5 Cct7 Pradc1 Gm43588 Timcc C87436 ENSMUSG00000101655 Snrnp27 Rab43 H1f10 Gm5577
ENSMUSG00000106591 ENSMUSG00000108227 Kbtbd12 ENSMUSG00000093052 Ccdc174 Gm44712 ENSMUSG00000108185 Shq1 ENSMUSG00000107989 Mtmr14 Arpc4 Rpusd3 Emc3 Fancd2 Pparg Mbd4 Ift122 Gm23527 Cacna1c Wnk1 Gm4651 Gm16556 Slc2a3 Clec4a3 C1ra
Cdca3 Usp5 ENSMUSG00000065765 Zfp384 Ing4 Gm44597 Tapbpl Gm43635 ENSMUSG00000030363 Clec2h BC035044 Gm15987 ENSMUSG00000098359 Clec2f Klrk1 Gm17088 Bcl2l14 Gpr19 2810454H06Rik Arhgdib Plekha5 Pyroxd1 ENSMUSG00000107839 Amn1 ENSMUSG00000107985
Tsen34 Mboat7 Lair1 Leng9 ENSMUSG00000083309 Ptprh Rpl28 Zfp78 Clcn4 Mir5620 Zfp128 Zscan22 Crxos Napa Gm45510 ENSMUSG00000097266 Gm44698 Ppp1r37 Relb Nectin2 Ceacam20 Zfp93 Zfp61 Plaur Dmac2
Coq8b Prx Akt2 Zfp607b Ifnl2 Zfp790 Zfp382 Zfp146 Gm5113 E130208F15Rik Cox6b1 Tmem147 Tmem147os Gapdhs Ffar2 Hamp Scn1b Gm10640 Gm44836 Cebpg Gm17983 Zfp715 ENSMUSG00000070606 Siglecg Cldnd2
